Organism: Xenopus laevis
Source: Xenbase phenotype annotations

Genes whose perturbation gives this phenotype (1):
- thra.L (thyroid hormone receptor alpha L homeolog): DNA injection PMID:12761852

Phenotype: delayed metamorphosis
Delayed metamorphosis.
Identifier: XPO:0141595
